# mir-24

Organism: Rattus norvegicus
Source: miEAA, miRBase Family precursor

microRNAs (2):
rno-mir-24-1, rno-mir-24-2
